Cell type: Progenitor cell, Blood
Species: Homo sapiens
Database: CellMarker 2.0
Cell Ontology: CL:0011026
Papers: Proposed diagnostic criteria for classical chronic myelomonocytic leukemia (CMML), CMML variants and pre-CMML conditions. Haematologica 2019 (PMID 31048353) | Multi-parametric single cell evaluation defines distinct drug responses in healthy hematologic cell that are retained in corresponding malignant cell types. Haematologica 2019 (PMID 31439679) | MetaCell: analysis of single-cell RNA-seq data using K-nn graph partitions. Genome biology 2019 (PMID 31604482) | Single-cell RNA sequencing of peripheral blood mononuclear cells from acute Kawasaki disease patients. Nature communications 2021 (PMID 34521850)
Tissue: Blood
Condition: normal

Marker genes (6):
- CD34 (CD34 molecule): experiment (PMID 31439679, 34521850); review (PMID 31048353)
- CD38 (CD38 molecule): experiment (PMID 31439679)
- KIT (KIT proto-oncogene, receptor tyrosine kinase): reported as CD117; review (PMID 31048353)
- MS4A2 (membrane spanning 4-domains A2): experiment (PMID 31604482)
- MS4A3 (membrane spanning 4-domains A3): experiment (PMID 31604482)
- SOX4 (SRY-box transcription factor 4): experiment (PMID 31604482)
